Gene set: imaginal disc-derived genitalia morphogenesis (GO:0048805)
Species: Drosophila melanogaster
Database: FlyEnrichr library GO Biological Process 2018
Set type: genes annotated to a Gene Ontology biological process

Genes (19):
- bsk (basket)
- Fas2 (Fasciclin 2)
- hep (hemipterous)
- ix (intersex)
- Myo31DF (Myosin 31DF)
- Myo61F (Myosin 61F)
- mys (myospheroid)
- N (Notch)
- otk (off-track)
- otk2 (off-track2)
- puc (puckered)
- Pvr (PDGF- and VEGF-receptor related)
- Rab5 (Rab5)
- rpr (reaper)
- scaf (scarface)
- slpr (slipper)
- tnc (tenectin)
- Uvrag (UV-resistance associated gene)
- Vps25 (Vacuolar protein sorting 25)
